# ZNF589 (zinc finger protein 589)

Organism: Homo sapiens
Source: ChEA3 tissue library, heart
Content: genes co-expressed with the factor in samples of this tissue

Co-expressed genes (300):
SALL2, CHEK2, GLDC, VASH2, FOXH1, GABRQ, PHC1, FRAT2, CRIPTO, TERT, TMEM125, CBLC, KRTCAP3, MAD2L2, PDZD4, SEPHS1, RCC2, CARMIL2, CLN8, KDF1, FA2H, PIF1, SYN3, FOXA3, CALB1,
CD24, KIF5A, USP44, MTA3, LHFPL4, FCHO1, HSP90AB1, PRKCG, EPHX3, CARMIL3, ZDHHC22, SEMA6A, LARGE2, NLRP2, DNMT3B, PIPOX, KDM2B, ECEL1, CNMD, SYT6, NKX1-2, DPPA2, PHF21B, EPHA1, CEBPZ,
SULT4A1, SNRPA, ZNF398, CYP2S1, AP1M2, CRABP1, RP11-240B13.2, ADD2, CRIPTO3, POU5F1, MATK, CKMT1A, VRTN, PTMA, CAMKV, KCNQ2, L1TD1, GUCA1A, CKMT1B, NMU, PMAIP1, NANOGP8, ORC1, DRAXIN, UNG,
PAK1, RP11-296A18.5, TXLNG, ALPG, ADGRG5, ZFP42, FGFR4, CLDN6, RPS6KA1, TUBB4A, SLC7A3, PCSK9, SOX2, GPC2, ECEL1P1, FAM220CP, PIM2, PRSS8, EEF1A1P17, MAP7, PNPLA5, SIRT1, SBK1, HTR1D, CDCA5,
UTF1, ZNF649, TSGA10IP, P2RX2, NKAIN1, YBX2, HES3, MT1G, RP11-759L5.2, PLP1, CPNE9, TMEM132D, TTLL6, PLAAT5, NUDT10, ETV4, TOP1MT, HMGB3, SLC8A2, FBL, KCNG3, LSR, SYNGR3, CILP2, RP11-214N15.5,
PFAS, SINHCAF, HRH3, FGF19, ANKRD24, GNG4, MAGEA4, C13orf42, POTEKP, RHOV, SELENOV, RAD54L, C2CD4C, NPM3, ARHGEF16, RPSAP28, ZNF296, GDPD2, LEFTY1, ZSCAN10, FAM120A2P, AC104131.1, MEF2B, LAS1L, DRD4,
LPAR2, RPL4P3, TERF1, MEIOB, CRYBG2, CRYGEP, CRB3, NOLC1, TTYH1, RASAL1, NELL2, RP11-640N20.6, NANOGP2, HHLA1, EEF1A1P15, RP11-104D3.2, FBXO2, B3GALT5, CLDN3, RND2, RP3-406A7.1, GRTP1, LMTK3, GRB7, SSRP1,
GABRA5, FGF4, AURKB, PTPRZ1, EEF1A1P27, EFNA3, RP11-388B24.4, KIF2C, DAZL, KLHDC7A, RPSAP11, FAM131B, NCAPG2, ZIC3, HTR2C, CELSR3, ESRP2, TRAIP, RP11-343B5.1, PALM3, AC016577.1, DENND1C, NLRP7, CAD, TCERG1L,
UBBP1, FOXI3, TMEFF1, MFSD6L, MCM7, SMPDL3B, PSRC1, SALL3, UNC13A, FXYD7, SCGB3A2, CKS2, CKS1B, NANOGP1, NAT10, JPH4, KLK13, SLC5A6, C19orf84, RMI2, CTD-2061E19.1, GPR143, NUTM1, PRR35, CDC20,
BRSK2, RNASEH2A, RP11-389O22.4, CTD-2537I9.19, DBNDD1, SEPTIN3, HTR3A, FBXL16, GABRA3, RP11-347C18.1, EEF1A1P7, RPS15AP25, GLS2, MREG, ATXN7L1, PKMYT1, LIN28A, PAICS, NLE1, LTA4H, CENPH, EGR4, DPPA5, PODXL2, KLK8,
TUBB8, RPL10L, RCOR2, MAP3K9, KIF21B, RP11-307I14.2, KRT8P5, GRIK5, TESMIN, TFAP4, DDX11, RPS23P7, KREMEN2, RP11-204K16.1, CCDC120, CACNA2D2, INAVA, EEF1A1P12, TUBB8P7, SLC4A11, CREB3L4, AUNIP, SCNN1G, DPEP3, CECR2,
SYT3, ESRP1, THOC6, RP11-369G6.2, VSIG10L, AEN, RP11-229A12.2, RBFOX3, CCDC92B, HNRNPC, GAL3ST1, CNIH2, SPAG5, NEFH, EEF1A1P38, RUVBL1, TEX19, CTB-85P21.1, TRIM28, LIG1, TAFA5, RP11-166J22.1, GPRIN2, KCNK5, C16orf96
